Organism: Rattus norvegicus
Source: Rat Genome Database disease ontology annotations
Evidence codes: ISO sequence orthology

Genes annotated directly (2):
- Bicd2 (BICD cargo adaptor 2): ISO from ClinVar PMID:28492532
- Dync1h1 (dynein cytoplasmic 1 heavy chain 1): ISO from ClinVar PMID:22368300

Further genes annotated to more specific terms (2):
- mt-Nd6 (NADH dehydrogenase 6, mitochondrial)
- Tia1 (TIA1 cytotoxic granule-associated RNA binding protein)

Disease: spinal muscular atrophy with lower extremity predominant
A spinal muscular atrophy that has material basis in autosomal dominant inheritance and is characterized by muscle weakness and wasting in the lower limbs, most affecting the thigh muscles.
Identifier: DOID:0070348
Synonyms: spinal muscular atrophy with lower extremity predominance; spinal muscular atrophy with predominant lower extremity
Parent terms: is a autosomal dominant disease; is a spinal muscular atrophy; is a Nervous System Heredodegenerative Disorders
Child terms with annotated genes: spinal muscular atrophy with lower extremity predominant 2A (2); spinal muscular atrophy with lower extremity predominant 2B (2); spinal muscular atrophy with lower extremity predominant 1 (1)
